Gene set: HPAC
Species: Homo sapiens
Database: Harmonizome dataset CCLE Cell Line Gene CNV Profiles
Set type: cell line
Association: gene-cell line associations by copy number variation of gene across cell lines
Measurement: copy number variation by microarray

High copy number (134):
- XIAP (X-linked inhibitor of apoptosis)
- STAG2 (STAG2 cohesin complex component)
- THOC2 (THO complex subunit 2)
- NAP1L1 (nucleosome assembly protein 1 like 1)
- SPATA31C1 (SPATA31 subfamily C member 1)
- LRRC42 (leucine rich repeat containing 42)
- APOL3 (apolipoprotein L3)
- APOL2 (apolipoprotein L2)
- APOL4 (apolipoprotein L4)
- RBFOX2 (RNA binding fox-1 homolog 2)
- ZDHHC6 (zDHHC palmitoyltransferase 6)
- RAB3C (RAB3C, member RAS oncogene family)
- ACSL5 (acyl-CoA synthetase long chain family member 5)
- EMP1 (epithelial membrane protein 1)
- VTI1A (vesicle transport through interaction with t-SNAREs 1A)
- RHD (Rh blood group D antigen)
- TECTB (tectorin beta)
- GUSBP1 (GUSB pseudogene 1)
- SLC9A9 (solute carrier family 9 member A9)
- PTGER4 (prostaglandin E receptor 4)
- MROH2B (maestro heat like repeat family member 2B)
- TTC33 (tetratricopeptide repeat domain 33)
- SNORD72 (small nucleolar RNA, C/D box 72)
- LOC100506548
- RPL37 (ribosomal protein L37)
- PRKAA1 (protein kinase AMP-activated catalytic subunit alpha 1)
- CARD6 (caspase recruitment domain family member 6)
- SLC45A2 (solute carrier family 45 member 2)
- RXFP3 (relaxin family peptide receptor 3)
- TARS1 (threonyl-tRNA synthetase 1)
- LOC340113
- RIMOC1 (RAB7A interacting MON1-CCZ1 complex subunit 1)
- FBXO4 (F-box protein 4)
- CCL28 (C-C motif chemokine ligand 28)
- HMGCS1 (3-hydroxy-3-methylglutaryl-CoA synthase 1)
- ADAMTS12 (ADAM metallopeptidase with thrombospondin type 1 motif 12)
- NPR3 (natriuretic peptide receptor 3)
- SUB1 (SUB1 regulator of transcription)
- PURPL (p53 upregulated regulator of p53 levels)
- SELENOP (selenoprotein P)
- C7 (complement C7)
- MIR4278 (microRNA 4278)
- PLCXD3 (phosphatidylinositol specific phospholipase C X domain containing 3)
- GUCY2GP (guanylate cyclase 2G, pseudogene)
- LSP1P3 (LSP1 pseudogene 3)
- SRD5A1 (steroid 5 alpha-reductase 1)
- TENT4A (terminal nucleotidyltransferase 4A)
- AMACR (alpha-methylacyl-CoA racemase)
- C1QTNF3 (C1q and TNF related 3)
- LINGO2 (leucine rich repeat and Ig domain containing 2)
- OXCT1 (3-oxoacid CoA-transferase 1)
- CCDC152 (coiled-coil domain containing 152)
- LOC153684
- LOC648987
- LOC100132356 (uncharacterized LOC100132356)
- ANXA2R (annexin A2 receptor)
- NIM1K (NIM1 serine/threonine protein kinase)
- ZBTB35 (zinc finger and BTB domain containing 35)
- GHR (growth hormone receptor)
- TMEM267 (transmembrane protein 267)
- LINC01020 (long independently transcribed non-coding RNA 1020)
- C5orf34 (chromosome 5 open reading frame 34)
- ICE1 (interactor of little elongation complex ELL subunit 1)
- PAIP1 (poly(A) binding protein interacting protein 1)
- GDNF (glial cell derived neurotrophic factor)
- MRPS30 (mitochondrial ribosomal protein S30)
- MIR4279 (microRNA 4279)
- MTMR12 (myotubularin related protein 12)
- LINC01018 (long independently transcribed non-coding RNA 1018)
- CDH6 (cadherin 6)
- IL7R (interleukin 7 receptor)
- UBE2QL1 (ubiquitin conjugating enzyme E2 QL1)
- DROSHA (drosha ribonuclease III)
- C5orf22 (chromosome 5 open reading frame 22)
- ZFR (zinc finger RNA binding protein)
- DAB2 (DAB adaptor protein 2)
- SPEF2 (sperm flagellar and cilia associated 2)
- NSUN2 (NOP2/Sun RNA methyltransferase 2)
- LOC646719
- SLC1A3 (solute carrier family 1 member 3)
- CDH9 (cadherin 9)
- C9 (complement C9)
- CPLANE1 (ciliogenesis and planar polarity effector complex subunit 1)
- NUP155 (nucleoporin 155)
- NIPBL (NIPBL cohesin loading factor)
- LINC02145 (long independently transcribed non-coding RNA 2145)
- ZNF385B (zinc finger protein 385B)
- MED10 (mediator complex subunit 10)
- PRDM9 (PR/SET domain 9)
- PMCHL1 (pro-melanin concentrating hormone like 1 (pseudogene))
- CAPSL (calcyphosine like)
- FYB1 (FYN binding protein 1)
- IRX2-DT (IRX2 divergent transcript)
- CFAP90 (cilia and flagella associated protein 90)
- FASTKD3 (FASTK mitochondrial RNA regulator 3)
- IRX2 (iroquois homeobox 2)
- SKP2 (S-phase kinase associated protein 2)
- MIR580 (microRNA 580)
- EGFLAM-AS4 (EGFLAM antisense RNA 4)
- EGFLAM (EGF like, fibronectin type III and laminin G domains)
- NADK2 (NAD kinase 2, mitochondrial)
- WDR70 (WD repeat domain 70)
- C1QTNF3-AMACR (C1QTNF3-AMACR readthrough (NMD candidate))
- MTRR (5-methyltetrahydrofolate-homocysteine methyltransferase reductase)
- ADAMTS16 (ADAM metallopeptidase with thrombospondin type 1 motif 16)
- UGT3A1 (UDP glycosyltransferase family 3 member A1)
- UGT3A2 (UDP glycosyltransferase family 3 member A2)
- NNT (nicotinamide nucleotide transhydrogenase)
- LMBRD2 (LMBR1 domain containing 2)
- LOC401177
- MIR3650 (microRNA 3650)
- LOC340107
- TAS2R1 (taste 2 receptor member 1)
- IRX1 (iroquois homeobox 1)
- TTC23L (tetratricopeptide repeat domain 23 like)
- RAD1 (RAD1 checkpoint DNA exonuclease)
- BRIX1 (biogenesis of ribosomes BRX1)
- DNAJC21 (DnaJ heat shock protein family (Hsp40) member C21)
- AGXT2 (alanine--glyoxylate aminotransferase 2)
- LIFR (LIF receptor subunit alpha)
- RICTOR (RPTOR independent companion of MTOR complex 2)
- MIR4458 (microRNA 4458)
- LRRC14B (leucine rich repeat containing 14B)
- MIR4458HG (MIR4458 host gene)
- CCDC127 (coiled-coil domain containing 127)
- PLEKHG4B (pleckstrin homology and RhoGEF domain containing G4B)
- LOC729506
- LOC442132 (golgin A6 family-like 1 pseudogene)
- MIR4636 (microRNA 4636)
- SDHA (succinate dehydrogenase complex flavoprotein subunit A)
- PDCD6 (programmed cell death 6)
- RANBP3L (RAN binding protein 3 like)
- SNORD123 (small nucleolar RNA, C/D box 123)
- SNHG18 (small nucleolar RNA host gene 18)

Low copy number (120):
PDHX, RCAN2, LINC00310, ATP5PO, MRPS6, SLC5A3, LINC00649, KCNE2, SMIM11, DYRK1A, CLIC6, OR6C1, SETD4, CBR1, CHAF1B, MORC3, CBR3, LINC00160, AKR1C3, PIGP, DSCR9, TTC3, VPS26C, SIM2, CYLD,
SALL1, LOC643802, AKTIP, IRX3, IRX5, CRNDE, TBPL1, TOX3, NOD2, CNEP1R1, SNX20, ADCY7, HEATR3, LINC00919, BRD7, RPGRIP1L, LINC01426, RIPPLY3, CALB2, MIR802, LINC00317, LINC00308, LINC02911, TMEM200A, LOC390705,
ITSN1, RTL4, OTUD7A, D21S2088E, CASC16, TENT4B, LOC100133286, RCAN1, SUGCT, KCNE1, LINC00320, GPIHBP1, RUNX1-IT1, RBL2, NKD1, ZNF423, HLCS, CHD9, MIR3156-3, LOC257396, MOCS2, POTED, TPTE, DOP1B, BAGE2,
BAGE3, BAGE4, FTO, ANKRD20A11P, LINC03147, C21orf91-OT1, BTG3, MIR125B2, MIR99A, MIRLET7C, TMPRSS15, OR11H12, HSPA13, RCOR1, C21orf91, CXADR, LOC642426, DCC, SAMSN1-AS1, LOC388813, RBM11, LINC01549, SAMSN1, ABCC13, CBR3-AS1,
NALCN, NRIP1, LIPI, BICD1, RUNX1, OR52N1, OR52N5, CLDN14, SLC14A2, ANKRD30BP2, SLC6A10P, MIR99AHG, FAM238C, NCAM2, POTEG, CHODL, TP53TG3D, ATG10, ANKRD36, USP25
